microRNA set: negative regulation of quinolinate biosynthetic process (GO:1904985)
Species: Mus musculus
Database: miEAA, GO Annotations indirect mature

microRNAs (12):
mmu-miR-1927, mmu-miR-1933-3p, mmu-miR-297a-5p, mmu-miR-297b-5p, mmu-miR-297c-5p, mmu-miR-3470a, mmu-miR-667-3p, mmu-miR-668-3p, mmu-miR-677-5p, mmu-miR-7a-5p, mmu-miR-7b-5p, mmu-miR-804
